Relations of Homo sapiens TAGLN3 in curated interaction databases, through Pathway Commons

TAGLN3 interacts with CLIC1 (BioGRID) [PMID 26344197]; CLIC4 (BioGRID) [PMID 26344197]; DUT (BioGRID) [PMID 26344197]; ENO1 (BioGRID) [PMID 26344197]; ENO2 (BioGRID) [PMID 26344197]; ENO3 (BioGRID) [PMID 26344197]; FABP5 (BioGRID) [PMID 26344197]; FABP7 (BioGRID) [PMID 26344197]; FKBP1A (BioGRID) [PMID 26344197]; FKBP1B (BioGRID) [PMID 26344197]; GDI2 (BioGRID) [PMID 26344197]; GSTO1 (BioGRID) [PMID 26344197]; HEXIM1 (BioGRID) [PMID 29845934]; HINT1 (BioGRID) [PMID 26344197]; HSD17B10 (BioGRID) [PMID 26344197]; HSPA4 (BioGRID) [PMID 26344197]; HSPA4L (BioGRID) [PMID 26344197]; HSPE1 (BioGRID) [PMID 26344197]; HSPH1 (BioGRID) [PMID 26344197]; MAPT (IntAct/BioGRID) [PMID 35063084, 36634849]; MTAP (BioGRID) [PMID 26344197]; NME2 (BioGRID) [PMID 26344197]; NUTF2 (BioGRID) [PMID 26344197]; PGK1 (BioGRID) [PMID 26344197]; PGK2 (BioGRID) [PMID 26344197].
TAGLN3 interacts with PIN1 (BioGRID) [PMID 26344197]; PMM2 (BioGRID) [PMID 22939629]; SNCA (BioGRID) [PMID 36634849]; SNX12 (BioGRID) [PMID 26344197]; SNX3 (BioGRID) [PMID 26344197]; STIP1 (BioGRID) [PMID 26344197]; SUMO3 (BioGRID) [PMID 26344197]; TAGLN2 (IntAct/BioGRID) [PMID 26344197, 28514442, 33961781]; TKT (BioGRID) [PMID 26344197]; TOLLIP (BioGRID) [PMID 33545068]; TRIM67 (BioGRID) [PMID 36215168]; TXN (BioGRID) [PMID 26344197]; UBXN1 (BioGRID) [PMID 26344197]; UFM1 (BioGRID) [PMID 26344197]; YKT6 (BioGRID) [PMID 26344197].